Organism: Homo sapiens
Source: ChEA3 tissue library, fibroblast
Content: genes co-expressed with the factor in samples of this tissue

Co-expressed genes (300):
ID3 RAB11FIP5 ID1 MPRIP NCS1 GAS2L1 DNM2 PRRX2 SYDE1 SMAD7 PIEZO1 TGFB1 SIRPA GNA11 SH3BP5L ATP10A ERF CHST3 MAPKAPK2 FGFRL1 VASN FURIN CD151 AKT1 SCARF2
FLNC SACK1G MAP7D1 MICAL1 CYTH3 TMEM250 GNAI2 MXRA8 CAVIN1 MEF2D FBRS PPP1R18 YKT6 KLF16 NPLOC4 UNC45A MLLT1 PCBP4 NPAS1 KIF7 MICALL1 TMEM200B RCN3 RPS6KA4 SMPD4
ACADVL ATP8B2 MYO9B HSPB7 RASA4 UBXN6 GIPC1 METRNL LMF2 MAP2K3 ARHGDIA MAP3K3 CALHM2 DBN1 RXRA MTCL2 SERTAD2 BCL9L HOMER3 LASP1 SH3GL1 FZR1 TESK1 CHPF RPS24P13
CEP170B ZMIZ1 SKI KIRREL1 DAPK3 MYO1C GNB2 CLMP RIC8A DGKQ CHPF2 FKBP10 ACTN4 BCAR1 CENPB SMTN SPAG9 DVL1 RUSC2 COPZ2 MXRA7 CAPN5 KIF13A ANXA6 HSPG2
ARHGAP23 FMN2 TMEM203 WNT5B DIRAS1 WIZ PACS1 CDC42EP1 MBD3 NIBAN2 CERCAM TEKTIP1 ADRA2C AMOTL2 AP2A1 ATOSB SEMA7A MARCHF4 EPN1 RASA3 ATAD3A CYB5R3 BTBD6 TRIM8 ANKRD52
EMILIN1 SMPD1 TNRC18 HMOX1 GALNT10 SLC66A2 CTDSP1 BAHCC1 LRFN4 LOXL1 SURF4 PLEKHM2 RIPOR1 PTPA PLXNA3 STK40 PABPC1P9 RRBP1 BACE1 LDLRAP1 GYS1 RPL19P13 CRYAB MGAT4B SZRD1
INF2 SIRPAP1 PTMS KCTD17 ARHGEF17 ZBTB47 SUN2 EHBP1L1 PPP1R12C RP11-155G14.1 ZNF865 TNS1 PXDC1 DMAP1 TLN1 DRAP1 CITED2 C11orf68 TBC1D10B GREM2 SCYL1 TSPAN17 KCNIP3 ERGIC1 B4GALT2
PPDPF TRAM2 MGAT1 SLC4A2 SLC38A12 CCDC85B MAP3K6 MARVELD1 FSCN1 ATP5PDP3 MRC2 APCDD1L LRRC59 ADAMTSL1 SSTR1 IGFBP3 SH2B1 RIN3 SLC2A4RG SLC38A10 PEA15 TRAK1 ARHGEF10L FJX1 ZNF598
EFEMP2 BICD2 PPARD CUEDC1 ABHD17A NCOR2 PCNX3 SRF RFTN1 CCNY IRAK1 RPL21P40 GREM1 ELN ADAMTS2 PLXND1 MMP14 TFE3 PPP1R14B RPL36AP55 RAB35 RP11-417N10.5 COL1A1 FOXD1 CC2D1B
RAB11FIP3 DENND5A BPNT2 SPHK1 LZTS2 ENG DGKZ KMT5A ADCY7 MRAS RP11-601I15.1 TAC3 KIFC3 CDC42BPB SLC6A17 HGS CTIF TSC22D4 EMILIN2 PIP5K1C BCL2L2 GALNT2 MYOF PPP6R1 SNX33
ISLR SAMD11 ARHGAP35 AP2A2 NHERF2 SCAF1 SYNC ARHGEF40 SAMD4B SNAI1 RHOBTB2 HK1 NAGLU SMAD6 SETD7 NELFB FBXW5 AGAP3 UBE2Z RANGAP1 IL17RA GPC1 PKD1 CTD-2228K2.1 MYL9
GMCL2 XYLT1 RBMS1 RABL6 CERK HECW2 NEUROG2 PINK1 CCDC71L PRKACA CD248 P4HB B3GNT9 INSYN2B SRC DLST ABHD2 KANK2 PLXNA1 CTC-550B14.1 TLE5 FLII ANAPC2 SORBS3 NFE2L1

Transcription factor: ATOH8 (atonal bHLH transcription factor 8)
